Transcription factor: HNF4G (hepatocyte nuclear factor 4 gamma)
Species: Homo sapiens
Database: ChEA3 tissue library, prostate
Content: genes co-expressed with the factor in samples of this tissue

Co-expressed genes (300):
GRM8, RP11-407N17.3, A1CF, TM4SF5, C5, RP3-422G23.4, SSX2B, AC010091.1, GUCY1A2, PON1, MUC13, ANKRD26P1, SSX3, SSX2, FAM111B, RALGPS2, SGCZ, RP11-402P6.15, VGF, SMC1B, VIL1, ASB9, TMT1B, SMPDL3A, HNF1A,
BMP6P1, PCDHA13, HABP2, GABRB2, CGB2, GABRB1, GABRA1, ZNF98, PEG10, ZBTB10, CPN1, CYP2C8, PLEKHF2, UNC13A, CCND1, MAGEA4, ZNF729, PRSS41, GUCY2D, ALDH3A2, PRLR, SLITRK6, RP11-1E11.1, SPINK1, TDRD9,
WDR17, AMBP, ACBD5, CDKN1B, VN1R110P, AC005307.3, RP11-561N12.2, GAS2, C2CD5, HBE1, GPR37, ZNF681, CLRN3, TMEM179, PBLD, RP11-746P2.3, ZNF676, VWA5B2, AF277315.13, RP4-725G10.4, DNAJC22, DDX43P3, TPTE, DPPA5, NEMP1,
YOD1, HGF, TPP2, KNTC1, LMBR1, RBMY2EP, SSX6P, TMT1A, IQSEC2, SOCS2P2, CEP97, SGK2, TMPO, RBMY1A1, RAB39A, SSX9P, GRIN2D, RGS2, RAD21, LL22NC03-30E12.13, ZNF492, THAP5, CTAG1A, RBMY1B, TMEM65,
MZT1, SCYL2, PUS7, GXYLT1P3, NUP107, AKR1C4, NUP133, ZNF716, AZIN1, CTAG1B, NEK2, ALDH5A1, EPHA3, CPLX2, IGLVI-56, MAL2, AKAP9, APLN, ASPM, PLA2G3, CTAG2, IGLVV-58, SV2A, ZBTB41, FEM1AP1,
NLGN1, RSBN1L, APPL1, AMER3, TPR, CD2AP, RIBC2, AHCTF1, ATP1A3, PAPSS1, RRAGD, SRRM3, JPH3, ALG10B, FEM1AP2, RP13-16H11.9, LIN54, CYP51A1, PEX1, NHSL1, CILP2, ATP6V1C1, CSRNP2, ZFP62, CHMP2B,
ZBTB11, ZNF723, GFY, ZGRF1, CTD-3187F8.6, POU3F2, CFHR5, RP13-492C18.2, CNTFR, ZNF92, OTUD6B, NUF2, TNNI3, ANKIB1, RBMY1D, ZNF623, APOH, IRX5, CAMK2D, PCDH20, FAR2, ADGRB1, HAO1, PPY2P, HSPD1P18,
CDH17, NDUFA5, AVPR1A, MAGEL2, CCSAP, NEK7, SUDS3, STAG1, LRRCC1, KIF5A, ABRACL, NXF2, SINHCAF, TLX1, AC104073.1, NUCKS1, RP11-187C18.3, LIN9, TOPBP1, POU4F2, ABCB10, PCDHA8, DBX2, RAD51AP1, PRSS21,
UTP25, CGN, KNOP1P5, CTD-2005D20.1, RP11-345K9.3, RSL24D1P3, PGGT1B, KRR1, WDR72, PTP4A1, MIA2, TSPAN8, GAS2L3, PXMP2, PTMAP5, NKX2-5, SLITRK1, CGB1, GXYLT1, ACTL6B, GC, RBM8A, FOXO1B, MAGOHB, AC255093.2,
SEPTIN14P12, NT5C3A, SI, NUDT21, LEMD3, U2SURP, RPS27P29, NAA25, CROT, DPEP3, IGLVIV-59, NPM2, PHTF2, ACY3, TRIM36, CCKBR, ZNF107, SLCO5A1, MIS18BP1, TOMM20, TRIM59, MYRF, RAD54B, SLC17A4, LIG1,
FAM234B, NDUFS1, FAM20B, JPH1, TOMM70, KCMF1, EMC2, ZNF727, ONECUT2, KIF21A, MAGEC2, MEIOB, EIF4B, BLTP3B, TOP2B, BNIP3P30, NUP205, ANKRD33, ZNF678, AGGF1P10, E2F5, UCHL5, HSPA9, LHX9, RIMS2,
BAIAP2L2, ZNF849P, TYW1B, AP1AR, KIF15, UBL3, VN1R87P, SART3, HEATR1, ELL2, NEFLP1, LBR, AP000445.1, SYTL2, CDK2, SLC38A4, CAND1, PCDHB17P, TATDN1, SPDYC, CHRNB2, HMGB2, WASL, IARS2, CDK14
